myosin binding (GO:0017022)
Caenorhabditis elegans, WormEnrichr library Coexpression Predicted GO Molecular Function 2018

Set type: genes predicted for the term from their co-expression with genes already linked to it

Genes (110):
vha-14 bar-1 tnt-4 lin-1 asb-2 tax-6 mca-2 zyx-1 F35H10.10 tps-1 F11E6.8 egl-44 ptb-1 klp-3 ketn-1 unc-43 cal-5 vha-12 gar-3 cah-4 unc-22 pitp-1 wah-1 kin-2 unc-49
nhx-2 vha-13 asd-2 tnt-3 him-4 unc-68 dhhc-2 tnc-2 unc-13 rfip-1 cpna-1 set-30 egl-15 C18B2.5 lev-11 svh-2 mrp-1 clip-1 myo-3 F22E12.1 sma-5 ost-1 gpa-17 mec-2 unc-89
kgb-1 unc-82 twk-18 ccb-1 unc-36 nkb-3 kvs-5 plc-1 tmc-2 kin-29 ptp-4A2 soc-2 tpa-1 pat-4 vha-5 inx-1 F43B10.1 inx-5 saeg-1 fos-1 vha-11 nhr-3 F54D1.6 hex-2 mup-2
dlk-1 nhl-1 kin-36 sem-4 mct-4 eat-16 slc-25A10 mlck-1 let-23 eps-8 ipp-5 pkc-2 unc-15 pept-1 rrc-1 gid-2 mlk-1 egl-19 lev-1 atf-4 ccch-1 fut-8 unc-105 nac-3 cnb-1
atgp-1 R07E3.1 tag-343 twk-8 rcan-1 unc-96 got-1.2 zipt-13 ZC190.4 ugt-46
